Compound: PD232851
Species: Homo sapiens
Database: Probes & Drugs

Targets (6):
- ALDH1A1 (aldehyde dehydrogenase 1 family member A1): biochemical pActivity 4.65
- FFP: biochemical pActivity 4.25
- IMPA1 (inositol monophosphatase 1): biochemical pActivity 6.3
- KMT2A (lysine methyltransferase 2A): biochemical pActivity 4.4
- LMNA (lamin A/C): biochemical pActivity 5.25
- MEN1 (menin 1): biochemical pActivity 4.4
